Cell type: Leukocyte, Intestine, Colorectal Cancer
Species: Homo sapiens
Database: CellMarker 2.0
Cell Ontology: CL:0000738
Papers: Immunogenomics of Colorectal Cancer Response to Checkpoint Blockade: Analysis of the KEYNOTE 177 Trial and Validation Cohorts. Gastroenterology 2021 (PMID 34197832)
Tissue: Intestine
Condition: Colorectal Cancer

Marker genes (1):
- PTPRC (protein tyrosine phosphatase receptor type C): reported as CD45; experiment (PMID 34197832)
